# larval TrpA1 VAP neuron

Organism: Drosophila melanogaster
Source: Alliance of Genome Resources curated wild-type expression

Neuron that expresses TrpA1 and has a cell body in the posterior part of the anterior region of the larval ventral nerve cord.

Genes expressed here (1):
- Ddc (Dopa decarboxylase): (third instar larval stage, in situ reporter) PMID:27749829

Identifier: FBbt:00047263
Parent terms: is a larval TrpA1 neuron; is a larval CNS neuron
